horizontal cell localization
Homo sapiens, Harmonizome dataset GO Biological Process Annotations 2015

Any process in which a horizontal cell is transported to, and/or maintained in, a specific location within the inner nuclear layer (INL) of the retina. A horizontal cell is a neuron that laterally connects other neurons in the inner nuclear layer (INL) of the retina. Targeting of retinal neurons to the appropriate lamina is vital to establish the architecture of the retina. (Gene Ontology, GO_0035852)

Link: http://amigo.geneontology.org/amigo/term/GO:0035852
Set type: biological process

Genes (1):
- LHX1 (LIM homeobox 1)
